# proliferative vasculopathy and hydranencephaly-hydrocephaly syndrome

Organism: Mus musculus
Source: Rat Genome Database disease ontology annotations
Evidence codes: IAGP association of genotype and phenotype; ISO sequence orthology

A syndrome characterized by hydranencephaly, glomeruloid vasculopathy of the central nervous system and retinal vessels, diffuse clastic ischemic lesions of the brain stem, basal ganglia, and spinal cord with calcifications, and fetal akinesia with arthrogryposis that has material basis in homozygous or compound heterozygous mutation in the FLVCR2 gene on chromosome 14q24.3.

Genes annotated directly (1):
- Flvcr2 (feline leukemia virus subgroup C cellular receptor 2): IAGP from MouseDO; ISO from CTD; ISO from OMIM; 1 more

Identifier: DOID:0111666
Synonyms: cerebral proliferative glomeruloid vasculopathy; encephaloclastic proliferative vasculopathy; EPV; FLVCR2-related condition; Fowler syndrome; Fowler vasculopathy
Parent terms: is a autosomal recessive disease; is a syndrome; is a hydranencephaly
